Organism: Homo sapiens
Source: ChEA3 tissue library, colon
Content: genes co-expressed with the factor in samples of this tissue

Co-expressed genes (300):
PCBD2, ALG11, TAMM41, MTERF1, CYB5R4, AK9, GPATCH2L, REV3L, HYKK, MTHFD2L, HERC2P4, TTLL5, PRORP, SUGT1, PHC3, CDKAL1, UTS2B, HACE1, MBD5, MMACHC, AC009237.8, FHIT, AP5S1, RP11-849H4.2, ZNF573,
SDCCAG8, ZNF577, GANC, ALG9, ELF2, ST3GAL6, POLR1HASP, GPATCH2, ZNF396, TPTEP1, ALG14, SHPRH, RP11-286N22.8, TBCK, MPLKIP, LINS1, ZSWIM1, SPRYD4, DNM3, CRYBB2P1, SETMAR, CMSS1, PPIL6, ATG10, SLC38A6,
DET1, ZNF585A, SPEF2, EFCAB11, DFFB, HAUS3, STPG1, INO80C, IRAK1BP1, ZNF321P, ZNF785, PTGES3L, EFHC1, TTC5, RP3-449O17.1, ZNF658, CRYZL1, HINFP, MTRFR, L3HYPDH, C12orf43, ARL17B, ZNF141, NDUFV3, ZNF480,
SGK3, ZNF736, YAF2, TIMM23B, TUBGCP5, TTPA, BET1, STOML1, CHST12, SLC25A53, ZBED5, ZNF280D, ZNF254, CCDC144BP, ZNF345, PAAF1, MORN1, PPP2R2B, ZNF559-ZNF177, SLC44A3-AS1, ZNF507, ZNG1C, CTD-3105H18.18, ZNF519, RP11-1023L17.1,
SMIM8, UGGT2, TPM3P9, CCDC90B, ZSCAN5A, ZFP64, ST7L, CDH8, APOL4, ZNF682, RPL23AP82, ZNF200, TRIM38, C17orf75, SMYD4, ZNF250, C12orf76, CDKL1, EMSY, POU2F1, IL23R, MRPS5, PTPN4, ZNF670-ZNF695, ZNF226,
TCEANC2, ZNF814, ZNF875, LLPH, ZNF71, CNOT4, LINC00680, THAP6, ATP9B, NBEA, SMAD2, UBE3D, SCAPER, TTC14, KCNV1, ZNF717, ZNF23, TEX9, STX17, ORC4, SAR1B, METTL15, ZNF284, PRDM5, QTMAN,
USP6NL, MEIOC, ZDHHC15, FYB2, SFXN5, RGS17, PIGP, WDFY2, DLEU1, FAM47E, ASCC1, NGLY1, SLC27A5, SSBP2, FSAF1, ZNF346, IGF1, STK33, MMAA, SCLY, RP11-124L9.2, POLR2J3, COPS5, EPC1, CRACR2A,
USP8, RP11-381O7.3, DR1, TRNT1, NSRP1, ZNF470, RPAP2, TAFA2, CCDC91, SFXN2, PEDS1, MIPOL1, ATP6V0D2, CACUL1, AL023806.1, KCNB1, RP11-453N18.1, RANBP17, NDUFAF6, HLA-L, SLFN12L, DHX35, ZNF790, TMEM138, CD160,
METTL2A, NAA16, ODF2L, ZNHIT6, RP11-646I6.3, ANKRD18DP, ZNF880, TSLIG1, DNAJC24, NEGR1, ZNF268, ANKRD26, ARMCX4, ZNF606, HECTD2, PROSER3, ZNF100, ASB3, CCDC18, NEK1, ZNF835, DOP1A, METTL8, ARHGEF9, FAM241A,
CAPS2, ZNF611, UNC80, GCFC2, ZNF233, ATAD2B, TMLHE, MORC4, ZNF595, SCAND2P, TTC34, HAUS2, EYS, MITD1, EFCAB3, UEVLD, ZNF37A, TIGD1, GIN1, GTF2H5, POMK, ZNF774, ZNF675, FTO, SRFBP1,
INTU, NPAP1, SHC4, DRC8, EHMT1, FAM120C, RP11-9J18.1, PUS7L, ELOC, WTIP, TRMT11, RAD51C, ZNF555, MCPH1, ZNF850, CNTLN, DIP2C-AS1, ZNF568, DNAJC10, ZNF571, PSTK, ANKRD44, RBMS3, AC000367.1, TSPAN31,
DDX20, ECD, FAM221A, STXBP4, GRM7, SOD2, AP1M1, CCDC125, RP11-255H23.2, ZSCAN30, ZNF414, AC008072.1, RNPC3, LCLAT1, FRRS1L, TADA2A, ABCA9, RP5-1063M23.3, ULK4, TMEM134, CSTPP1, ARID4B, TCERG1, MTARC1, SCAI

Transcription factor: ZNF649 (zinc finger protein 649)
